# PMC8492784-41419 2021 4209 MOESM3 ESM.xlsx-Diff Data S3Ivs VI UP-Annotation

Organism: Homo sapiens
Source: Enrichr library Rummagene signatures
Set type: gene sets mined from supplementary tables of open-access papers
Resource: https://rummagene.com/

Labelled up (30):
GMNC, GDAP1L1, BMP2, MPL, ZMYM2, INHBC, FKBP5, FMO1, CIB4, GINS4, NRROS, HSD3B1, MARVELD3, RNLS, ZBTB8A, LRRC41, KLK12, PDE6B, LURAP1L, RIT1, HSD3B2, SMS, TM4SF4, FGF11, LACTBL1,
GNL3L, TPMT, WHR1, CSF2RB, OMP

Study: PMC8492784
